male germ-line sex determination (GO:0019100)
Homo sapiens, miEAA, GO Annotations indirect mature

microRNAs (36):
- hsa-miR-6792-3p
- hsa-miR-5196-3p
- hsa-miR-335-5p
- hsa-miR-3910
- hsa-miR-136-5p
- hsa-miR-524-5p
- hsa-miR-519e-5p
- hsa-miR-506-3p
- hsa-miR-3194-3p
- hsa-miR-1323
- hsa-miR-1-3p
- hsa-miR-199a-5p
- hsa-miR-1247-5p
- hsa-miR-206
- hsa-miR-124-3p
- hsa-miR-329-3p
- hsa-miR-6805-3p
- hsa-miR-4691-5p
- hsa-miR-4793-5p
- hsa-miR-138-5p
- hsa-miR-101-3p
- hsa-miR-592
- hsa-miR-140-5p
- hsa-miR-548o-3p
- hsa-let-7b-5p
- hsa-miR-338-5p
- hsa-miR-8485
- hsa-miR-495-3p
- hsa-miR-362-3p
- hsa-miR-5691
- hsa-miR-105-5p
- hsa-miR-145-5p
- hsa-miR-101-5p
- hsa-miR-515-5p
- hsa-miR-6884-3p
- hsa-miR-3714
